Organism: Caenorhabditis elegans
Source: WormEnrichr library GO Biological Process GeneRIF Predicted zscore
Set type: genes predicted for the term from their co-expression with genes already linked to it

Genes (200):
abts-3, acr-2, acy-2, aex-3, apt-9, arcp-1, bug-1, C03H5.6, C26D10.6, C29H12.6, cab-1, cah-2, cal-4, ccb-1, cdka-1, cest-19, cha-1, che-12, ckr-2, cla-1, clh-2, clip-1, cmk-1, cpna-5, daf-37,
dgk-1, dgk-3, dgk-5, DH11.5, dmsr-8, dop-1, dop-2, dop-5, dyn-1, egl-2, egl-21, exc-7, exp-2, F10E7.9, F20D6.8, F21D12.3, F25E5.16, F28E10.1, F32B5.7, F54G2.1, F57C7.4, flp-1, flp-9, fmil-1, frm-3,
frm-8, frpr-9, gar-2, gbb-1, gbb-2, glb-25, glc-3, glr-1, glr-5, gpa-7, gpr-158, H01G02.3, H10E21.5, H11E01.3, ida-1, ilcr-1, inx-1, jip-1, jnk-1, K02F2.5, K05F1.6, K09E4.4, kcnl-1, kcnl-3, kin-1,
klp-4, kvs-2, kvs-3, lad-2, lev-10, lgc-38, lgc-39, lgc-4, lgc-56, lgc-57, lgc-58, lge-1, lim-4, lim-9, lron-14, lron-5, madd-4, mapk-15, marc-5, max-1, mec-1, mec-18, mec-4, mec-7, mec-9,
mfsd-6, mpz-1, nca-2, ncx-4, nep-11, nep-21, nlp-14, nlp-99, npr-16, npr-18, npr-2, npr-29, npr-7, nrsn-1, nrx-1, nssp-70, pde-1, pde-4, pdf-1, pdfr-1, pgal-1, pghm-1, pitp-1, plc-1, pll-1,
prhg-1, ptl-1, ptp-3, qui-1, rab-3, rbf-1, rgs-6, rhgf-1, rimb-1, rpy-1, sad-1, sbt-1, scd-2, seb-3, ser-2, shk-1, sipa-1, slo-1, slo-2, snet-1, snn-1, snt-4, sol-1, sphr-1, srsy-2,
ssr-2, sto-2, sue-1, syd-1, T06G6.3, T27A10.2, T28D6.4, T28D6.5, tag-180, tax-6, tbc-16, tbc-18, tbc-8, tmc-1, tmem-132, tom-1, tpa-1, trk-1, twk-17, twk-43, tyra-3, ubc-17, unc-1, unc-10, unc-103,
unc-104, unc-13, unc-14, unc-18, unc-2, unc-25, unc-36, unc-41, unc-43, unc-58, unc-7, unc-73, unc-77, unc-79, unc-80, unc-9, VM106R.1, W05H12.1, Y106G6G.2, Y54G2A.26, Y64G10A.7, Y73F8A.5, ZC443.4, ZC581.9, ZK265.7

Gene list: chemical synaptic transmission (GO:0007268)
